Organism: Homo sapiens
Source: GTRD 20.06 (part 3 of 4)
Method: at least one ChIP-seq meta-cluster of the factor in the promoter, -1000 to +100 bp from the transcription start site

Bound genes, continued:
DEGS1, DET1, REEP5, GPR17, TOP1, TMEM138, THAP10, WFIKKN1, EEF2K, ENSG00000229143, SNRPD1, SATB2, SPTLC1, ENSG00000273724, AC126763.1, EIF5B, TSLIG3B, PPP3R1, RPS6, UBN1, TMEM106A, OR7E14P, PRKDC, CD80, OVCA2,
CEP350, CENPT, CDKN2B, CFAP68, F7, ASNS, SIDT2, MIER2, PTCD1, OTUD3, AC005523.1, ENSG00000248925, ENSG00000235214, ENSG00000234678, PEX19, EDC4, CLP1, SFT2D2, SLC29A1, KBTBD7, LINC01191, VPS13C, NQO2, ENSG00000272617, DVL2,
TMEM79, HNF4A, RNF103, CCT7, TMEM150B, SMIM5, SESTD1, SPPL3, FANCL, BIN1, ENSG00000264488, PDCD11, FH, MIR4505, SCNN1D, C1orf35, AC135050.5, DDX11L10, EBF4, MED28, LNPK, CACFD1, TMED7, RHOF, MRM3,
RCE1, HIP1, SYP, COMMD3, WARS2, ZNF337, CASP10, AC025442.1, TSSK6, RACK1, HOMEZ, AC004233.2, ARHGAP5, TRAF7, NFXL1, ZDHHC4, FGA, TMEM91, SEC22C, SCAF4, ZNF8, TMEM200A, MED4, ENSG00000228700, GTF2IRD1P1,
RPL34, ENSG00000244255, ENSG00000255136, CMC2, RAD52, SNORA50C, MCAT, CCSAP, RNA5SP283, PSME2P3, STAM2, TIGD6, C14orf93, SDC1, AC092279.1, LOC124901355, BOLA3-DT, IKBKB-DT, GMPS, SF3A2, SCCPDH, CDHR2, TIMM10B, SNORD84, TRAPPC8,
CLDN6, AL354892.1, MKRN2, PGCKA1, FANCE, UBR4, C19orf48P, EFNB1, EMSY, CYCS, EXOC3L4, ENSG00000248050, SF3B2, SEC61A1, ARRB1, USH1G, CDK1, ETV4, ENSG00000275406, MRPS30-DT, SUPT16H, TCAM1P, LACTB2-AS1, AGXT, TM2D1,
SYCE3, CRKL, TMCO1, CHEK1, EIF3L, RAB37, ENSG00000276470, LAMP1, TSPAN10, ZNF892, SLC71A2, LAD1, ZNF606-AS1, CDKN2D, IFT46, FOSL2, EEIG1, LRP12, PLAT, MAF1, SPA17, COPS4, CMC4, RN7SL346P, PTPN4,
GRIN3B, MSI2, SIL1, MIR375, BRAP, ENSG00000250644, COL6A4P1, FITM2, G3BP2, ATP5MC3, ACSL6-AS1, ABI2, ENSG00000214900, PDZK1, MUS81, SAC3D1, CCDC124, RPEL1, SLC6A6, PSMA7, NOMO1, LOC124900375, AL392046.1, PRND, MVB12B,
TRPV2, DECR2, ENSG00000264093, INHBA, POM121L2, MLF1, VPS13B, ENSG00000179362, SIAH2, BCAR1, EPB41L2, RBFOX2, GOLGA2, RPS15, AC005332.4, AC142472.1, TPGS2, KARS1, ENSG00000231881, ANKRD34C-AS1, GFER, PTPRN, RHOJ, UVSSA, MXRA8,
GRB14, INTS5, KDELR3, DEPP1, TFG, ENY2, IKBKB, MRPL13, Z93241.1, KIF16B, LINC01876, TLN1, NFAT5, MISP3, NUP58, MIR6081, AC017104.1, FUOM, SPRYD4, SUPT5H, DNTTIP1, ENSG00000272459, DDX27, ENSG00000275198, CADM2,
CYB5A, WDR19, ERMAP, MPLKIP, ZNF329, ENSG00000243225, GPATCH8, ZNF816-ZNF321P, SKA1, TBC1D1, ZNF227, CFAP418, PAFAH1B3, SULT1A2, HOMER2, DLGAP1-AS6, MIR638, AOC4P, IGF2R, LGI4, ANKIB1, ZNF189, MARCHF6-DT, PLA2G4D, CAPG,
HMGN2, ATG4B, PSPH, NEO1, DHX58, TEX10, TPT1, EIF2A, PSENEN, SLC26A6, AC005696.1, ZDHHC6, ARHGAP4, TMEM25, SNAP29, DDX6, AC027277.2, ENSG00000205794, GRIA2, DISP2, CYB5D1, HGD, RPS12, OGFR, UBTF,
PDHB, BRCA1, AC016257.1, TBL1XR1, AP001437.1, IQCH, PMS2P3, ZNF70, OSBPL8, WHAMM, LRRC61, HBS1L, ENSG00000280233, ARHGEF17, MBD3L1, MRPL21, TGIF1, AL359711.2, EXOC3L1, MSH2, CLN8-AS1, MRPL19, TM2D3, ENSG00000267280, RPS27A,
ZSWIM8, ATP5PB, DNAJC2, ENSG00000271399, RCAN3, TBC1D4, ZNF791, ZNF784, DDX10, ATP2B1-AS1, CLCN3, GORASP2, PPP6R2, NET1, SEZ6L2, ARPC5L, AC068724.1, PTOV1, SAP30BP, LOC124906195, PPP1CC, CHMP7, CRYGC, LOC100130587, EIF2AK4,
PTP4A3, GIPC1, SNORD35B, ADRA2A, KPNA5, ZNF572, BAX, ACTR1B, CHD1, GCHFR, FAM120AOS, PSME3, DAAM1, ANKRD53, HABP4, LIMS1, AC012615.4, HIVEP2, AL162591.2, HSCB, ZSCAN5A-AS1, DHRS3, ATOSA, NKIRAS1, KLHDC4,
EFNA4, SLC25A40, ZNF202, GID8, ABCC11, SLC9A1, ENSG00000279691, AC012615.1, CD274, TCTN1, SREBF1, INPP5F, ABCA7, KDM1B, ATP1A1-AS1, ENSG00000255236, DOC2A, ENTPD3-AS1, AL008718.2, H3C10, ACBD5, ANKRD19P, PRCP, HTR5A, ENSG00000250508,
SNORA78, MSH3, ESPL1, NIT1, HEXA, THAP12, DNAAF10, ANKRD17-DT, ENSG00000218617, RAB13, TP53TG5, COPS3, LAMTOR2, ZNF709, KLHL12, ZAR1L, TMED5, TMED9, C2CD2, GLRX, ERCC3, ALDH1L1-AS2, DUSP28, TCAF1, AC087623.2,
ENSG00000267385, EVI5L, FAM50B, ZNF91, ABCB9, ALG10, EFTUD2, MIR4437, TMEM186, TVP23C-CDRT4, ANAPC5, RNU6-323P, WWP2, RALGAPA1, ZNF670, TTC1, DNAJA2-DT, FBXL9P, CTSB, ZSCAN2, ZNF594-DT, SLC28A2-AS1, CAMK2B, PDLIM2, AC139149.1,
LRRC75B, DYRK1A, GEMIN4, NFE2L2, LOC124902769, BAZ2A, ENSG00000225511, TSC22D1, ENSG00000279221, NCK1, TMEM134, ENSG00000273299, TGIF2, PCNX3, ENSG00000260281, SEC23A, NUP133, CCNA2, BBS9, MSMP, MIMT1, SH2D4A, KLHDC2, RCHY1, ADAP2,
LSM11, AC018761.2, LGALS8, POM121C, NACC1, C2CD4A, GNAS, ITPR2, RPL27, ST6GALNAC4, CBFB, ZBED5-AS1, RSU1, AARS1, USP2, FAT1, DMTN, EMC4, PHF13, ENSG00000282836, CHP1, TMEM171, CEP78, PRPSAP1, WDR31,
ZXDC, CEMIP, ZNF3, BCAP29, PTPRM, ZNF518A, TMEM108, CHST15, VTI1B, PTMA, ENSG00000279650, UTP11, UBQLN1, DNAJA1, AL139384.2, EMC7, RBPJ, CTNNB1, BMPR2, GLI1, EYA3, ENSG00000259060, BLTP3B, AC020922.4, SPTB,
TASP1, GAK, PELI1, CALR, NAA35, TMPRSS9, H1-0, ZC3H4, MISO1, PALS1, METTL6, CRAT, NDRG4, SMARCAD1, ZNF169, HDAC4-AS1, PSAT1, SETD9, FASTKD2, DAG1, SZRD1, RPL28, ADH4, PATL1, TRIM56,
DYNC1H1, ARPP19, HNRNPA2B1, MAP3K8, TNFRSF19, SGPP1, RPS10-NUDT3, DNAJB4, JAG1, XRCC6, AC009097.4, AC005342.1, MIR5708, ENSG00000234688, MAFG, DEF8, CALM1, ISY1-RAB43, C11orf68, CDKN1A, DGCR6L, FEM1A, ENSG00000260249, LINC01485, ENSG00000232909,
CDHR3, ZNF354A, SPON2, LOC100289230, EEF1B2, PLXNB1, VRK3, FAM149B1, ACTL6B, EPOR, TIMP3, SYNM, TBC1D2B, STKLD1, ENSG00000268163, GET4, CYP21A1P, TRAPPC14, AK4, MRRF, ZNF318, AC008750.5, HOXA13, ACTG1P25, LINC02275,
PLK2, WDR36, RAD50, ENSG00000273269, NUP35, LOC105376060, ABHD13, LOC124904072, NAT8, XPOT, AL391069.3, AC015813.1, INTS8, STAG3L5P, TRIP10, CDK12, NKAIN1, TJP1, THRB, PRDM10, TMED6, SLC37A4, ZNF234, PINX1, RHOC,
SORBS2, IGF2BP3, ENSG00000267322, HSBP1, SLC39A4, ZNF441, PECR, CCL20, RND1, TNFRSF1A, MOGAT3, LINC00466, MTCO3P47, CCDC144CP, CFAP65-AS1, ZFTRAF1, IL6R, MGST1, ENSG00000228616, HCN3, GRPEL2, ENSG00000243491, NAPB, EIF3F, BTN3A2,
SLC30A9, LINC02709, NDUFC2, NOXA1, MAP3K10, CD99, AC133106.1, YPEL5, RASAL2-AS1, AL356310.1, GFM1, CHST3, TWF2, HUS1, SORL1-AS1, TRAPPC5, PGAM5, PTHLH, FOXP1, XKR4-AS1, REV1, SLC25A5-AS1, SRCAP, HNF1B, SYTL3,
MAFA, ANKS4B, ELMOD2, MINDY2, SCARNA2, RIOX2, KMT5B, BTBD3, ISCA1, ZNF592, DNAJC9-AS1, TSPYL2, NARF, DIXDC1, TDRD7, STX18, HNRNPC, CARD8, ENSG00000212978, ENSG00000197536, SNRNP25, ENSG00000279663, MX1, TATDN2, AC010997.3,
ESAM-AS1, ETFBKMT, TAFA4, MALAT1, LRATD2, CCDC59, IDH3A, NUDT16-DT, ZNF260, TRIM32, USE1, MX2, TMEM165, ENSG00000223653, COMTD1, TTL, C11orf58, DUSP14, ZNF136, ARHGAP24, DPY19L3, C12orf76, ENSG00000231840, H2BC14, DBNL,
RPL36AL, LINC00869, RSPH1, TGFBR3, UBA6-DT, ENSG00000231294, AC116036.2, TMEM37, SNORD13, CCDC63, DDAH2, ENSG00000279212, ENSG00000279742, LOC124909425, ENTPD1-AS1, SUPV3L1, ENSG00000260274, SPAG1, ACSL5, HSPA1B, DHX38, CCNI, PKD1, AP003128.1, MAPKBP1,
AMOTL2, RPL23AP18, RRP1, ARHGEF37, AC016831.1, MIEF1, ACAP3, POP1, ZNF529, COP1, DIP2C, MCRS1, ATF1, AC005920.1, ENSG00000227589, SSB, SLC22A31, AC087239.1, TNK2, CALM2, ZNF839, FANCB, DNAJC13, ABCA5, PGD,
GALM, ENSG00000279140, CDC37L1-DT, AL139412.1, SNORD33, PFDN5, UBE2R2, ZNF385A, DGKQ, SLC35A3, SYN3, MYO15B, SPG21, STT3A, AEN, SHF, LTBR, AC006449.6, MIR7973-1, THAP11, SEPTIN9-DT, POMP, CEP63, HCG15, ENSG00000172014,
EDEM1, SEPTIN7P9, CTDSP1, PRDM16, TMEM86B, ENSG00000255182, CLUL1, NDE1, PDSS2, WFS1, SIKE1, VIPAS39, BLOC1S6, AC010327.5, RAP1B, AP4M1, MSL2, FYN, ENSG00000271991, NDUFV1, RMDN2, ENSG00000267140, HM13, VPS52, SGSH,
HPCAL1, MTO1, ART5, HELB, CXCL17, ECH1, SPECC1, TLN2, SELENOT, TIMELESS, HDAC5, ENSG00000283263, ORC4, CLIC4, SLC2A9-AS1, AC104123.1, AGAP1-IT1, TMEM14A, CTNNAL1, DCLRE1A, FRMD8, USP37, LINC02944, EXT1, ATG16L2,
CHFR, PHF5A, TEX38, CPLX2, CABLES2, RNF186, CUEDC2, C2orf92, PPFIBP2, DMAC2, BISPR, SMARCA2, DFFB, SCGB2A2, ASCC2, SLC1A4, DDX41, AGPS, SPACA6, ZNF805, MRPL54, CCDC74A, SNORD54, SLC7A5, DCAF6,
ZNF146, TMEM33, LINC02363, AMN, CDIP1, NR2C2, CROCCP2, RACGAP1, ZFYVE26, PTTG1, MACROH2A2, TMEM74B, CDK6-AS1, CYGB, MRPL15, TXNDC16, ZKSCAN7, PATL1-DT, MASTL, MLF1-DT, IL17RE, SLC22A25, TM9SF1, ORM1, CAGE1,
FBXL6, MRPL27, CCDC30, ZNF213-AS1, S100A1, ST7L, ADAM11, CCDC93, HDAC11, ENSG00000268266, LINC01293, SAXO6, LMO4, ATP5F1B, FRG1-DT, ENSG00000261553, LRRIQ1, RNU7-27P, DTD1, LGR5, CC2D1A, PDF, ZYX, COMMD3-BMI1, SMARCC2,
PDIA3, SPACA5, ENSG00000215464, DDX19A, ZNF808, REPS1, NONO, WDR53, YBEY, MYD88, SLC15A4, H2BC5, OSBP, MCPH1-DT, ZNF398, TMEM212, SLC2A11, LRRC46, RNF167, PLK1, ZNF419, ACACB, MAZ, ANKAR, NUMA1,
BORCS5, CD8A, PKN2, SLC25A4, ENSG00000259171, KDM5B, H2AC10P, MIR101-2, SECISBP2, LTO1, ILKAP, PODXL2, NOM1, SPRY4, NSD2, POC1A, CFAP119, ENSG00000225914, ZCCHC10, EPO, NARF-AS2, S100A13, KNL1, TTC21B, LIX1L-AS1,
ZFYVE28, ENSG00000280362, ZSCAN30, POLR3D, SMYD5, SNAP23, NXT1, ERGIC3, RFC2, SELENOOLP, SLC9A5, MMP15, RECQL5, RAB14, RC3H2, GOT2, FIS1, AC078962.3, AC093424.1, XRCC2, MAP3K11, ENSG00000258655, FAM219B, TERF2, RMP24,
ENSG00000229539, SEC31A, HBZP1, APC2, MUC12-AS1, SNORD26, ZNF84-DT, MRPS18C, CCDC71, IP6K2, KCNIP2, ARHGEF16, SLC24A1, RBM17, MATCAP2, CSRNP3, LINC02324, TESK1, RHEB, NPC2, RNU5A-1, POTEF, FEM1C, ENSG00000261459, PEX5,
PDK2, PTPN14, LRRCC1, STPG1, JAK2, GLOD4, PGLS-DT, GOLGA8A, FKBP1B, PIK3CB, VPS72, APLF, WDCP, PDGFB, C17orf113, UQCR10, AL118558.3, SUGCT, PFN1, ENSG00000246263, PRRC2B, GLRX5, ENSG00000215154, ESRRA, SH3GLB1,
UQCC2, LOC100130612, EXTL3-AS1, CCDC92, VPS9D1, F5, H4C16, PIGB, PFN2, FSIP2, KRI1, PTPRA, CRYZL1, APOC1, TRIM46, TDRKH-AS1, SYNJ1, FAM131B-AS2, ZNF23, Y_RNA, MRPL55, ENSG00000188002, R3HDM2-DT, TMED3, AC025165.4,
CEP55, TTF1, HECTD1, GUSBP11, ST6GAL1, ZNF564, ENSG00000270507, ENSG00000260173, TMEM179, DPEP1, CDC37L1, NLGN2, DCLRE1C, ANKZF1, TMEM139, THAP6, ENSG00000256206, AC079305.3, MYLIP, AKAP19, KDSR, ISM2, TMED7-TICAM2, RASSF7, ELK3,
AL354813.1, DBNDD2, UNG, ZNF620, API5, SCN4A, YIF1B, FZD3, ENSG00000233780, ALDOA, CCDC9B, NFATC4, CDC14A, CYSTM1, PDCL, ENSG00000245910, UNC80, DAZAP2, IFT20, GATC, NDUFV2-AS1, CHKB-DT, TTI1, AC011445.2, SHPK,
MAP3K2, MYDGF, ENSG00000214439, CFL1P1, BBC3, DALRD3, SORBS1, NCMAP, VIRMA-DT, FAM86B3P, MIR200B, NDUFS3, NR2C1, AC098934.4, COMMD2, SLC2A1-DT, SNORD32A, ENSG00000235494, C1QTNF6, RING1, CDC20, GPN1, LINC01623, C2CD2L, ZNF605,
LINC01775, LINC01409, PLEKHA1, BRSK1, TSPAN1, ENSG00000225969, AC108134.2, ACTG1, PALM, NGEF, DPY19L4, YWHAB, TMBIM6, F11, WASL-DT, S100A11, CFAP54, TNPO3, PLA2G12B, ENSG00000268061, GOSR2, SNTB2, SERTAD3, LOC124900193, ZNF300,
CBL, SNX10-AS1, GLO1, UBE3A, STIL, AC083900.1, COX10, HEY2-AS1, PLIN5, CHKB, MAP3K3, ENSG00000267827, LRRC49, VSIG10, RPL38, ZC3H6, HPS4, LIME1, ACP2, ERBB2, ZBTB48, MCM3AP-AS1, OTULIN-DT, POMK, ENSG00000275634,
C4BPA, AKIRIN1, ENSG00000250264, HADHB, SCP2, BMP4, ODC1, USP34, IKZF4, ZNF816, CCDC138, NR1H2, MIR3976HG, C11orf52, AARSD1, SLC7A11, SDC4, KIDINS220, LSM5, TRAPPC6B, IGLV6-57, ENSG00000278953, ODAD3, NCBP3, NDUFAF3,
AC104472.1, BASP1, GNPTG, VRK2, ENSG00000267676, GUSBP2, MZT1, MAFK, MSANTD2-AS1, ENSG00000197912, GADD45B, TXNL1, NDUFB9, ENSG00000259251, PRDM11, FAAH, LRPAP1, SAT1-DT, ENSG00000227014, WDPCP, ENSG00000269921, HSD17B7, TMEM101, SURF6, VPS53,
CEP295, JMJD4, BAZ1A, ENSG00000227036, ZBED3, AQP6, PLLP, LDHA, AADACP1, GPATCH3, MAFF, CAMK1, ENSG00000271741, LINC02569, TAF2, SOX2-OT, ARNT, YAE1-DT, AP002761.2, SRP9, RPS6KB2, GPALPP1, ACE2-DT, NKPD1, ENSG00000283430,
DGAT2-DT, TAF15, TCEANC, ENSG00000259053, OXA1L, PDE4A, ACTR5, C19orf44, MYBL2, RNF128, WDR77, NXN, UBE2Z, OSGEPL1-AS1, C9orf72, AL137060.3, AL139230.1, RRM2B, FMNL1, ENSG00000280671, RAP2B, RNF19A, GLRX3, LMNTD2, GHRL,
NAT9, LMNA, RESP18, NOP53, ENSG00000272980, FO704657.1, AL031432.3, CEBPA, DKK1, ENSG00000236347, TPP1, ENSG00000187534, MFGE8, ANP32A, IDUA, KCNH6, MTR, COSMOC, ZC3HAV1L, NCAPG, KIRREL3, EIF4E2, PAFAH1B1, TWF2-DT, TM4SF19-AS1,
TBCEL, ITPR1, RPS13, C6orf52, ESYT2, COX10-DT, LINC02210-CRHR1, AC084871.1, FOSB, NLRP1, APOB, MASP1, COMMD5, ABCA3, DDX59, MYADM, ESPNL, SPCS3-AS1, NPM1, PRELID1, AC009087.1, AC091053.2, SEPSECS, LYSET, UBE2I-AS1,
ZNF317, LINC01549, AC008121.2, RN7SL356P, VDAC2, SRSF8, SNX6, CDR2-DT, SLC60A2, RN7SL521P, B3GALT9, PSMA3, AL450468.2, AC137590.2, INTS7, SLC3A2, CFAP57, AC010913.1, PRRT3-AS1, AC004839.2, ENSG00000237601, RPL29, OSTC, AKT2, ADRA1A,
TLCD4-RWDD3, ATP5MG, RUVBL1, ARGLU1, P3H3, ITGAL, GEMIN2, TMED10, H4C12, ZHX3, ERF, BMP2K, CTU2, ATP1A1, TRAFD1, TMCO6, SDHAP1, OAT, PRRG2, CHID1, SHLD1, DNAAF9, SZT2, U2SURP, STIM1,
SENP2, PRPF6, AL355075.1, ENSG00000279491, RHPN1-AS1, DUSP1, GAL3ST1, FLT3LG, FP565171.1, SPTBN4, ASTN2, ENSG00000260209, DENND6A-DT, ENSG00000259910, TCP11L1, DCTN1, FLNA, PTPN12, MYG1, HIKESHI, AL352984.1, FBXW4, ZNF235, NAT10, ATG9A,
ENSG00000228933, MPP1, ENSG00000261242, GID4, THUMPD3-AS1, PAWR, SMU1, SLC25A25, OLFML3, TP53BP1, TMTC2, PLIN2, TMEM135, UGT2B7, TNFRSF10D, LINC01569, AC013394.1, GSTO1, GSK3A, TBX10, RNF2, AC108868.2, C1QL1, ENSG00000273015, ALDH5A1,
CENPK, IMPDH2, CD276, SNRPC, ENSG00000249673, FBXO31, SPRING1, GCAT, PLD3, UEVLD, ARFGEF3, MRPL40, MED23, LYRM9, PGLYRP2, BRI3BP, KLHL20, LINC02259, AC079305.1, SMG1P5, CALU, UPF3A, KPNB1, PLPPR1, GABARAP,
TSEN2, RGN, FARSA, EXO5, RBM15B, BBS7-DT, SOCS3, ZMIZ2, LRBA, RPL7, ENSG00000259984, STARD3NL, UBE2A, LINC00242, SPATA24, SEC22B, H3C12, CTDSPL2, ZFP90, VMA21, CEP104, DLL3, RSRC1, UBXN6, LGALSL,
SEMA3F, ZNF185, ENSG00000274114, GBA1LP, ZNF821, SRCIN1, SP6, CLASRP, PRORSD1P, BECN1, SLC35B2, P4HB, ENSG00000232546, LSM7, SDE2, KIF18A, PTPN2, RP9, NOC2L, BRF2, ENSG00000224897, OSBP2, DHDH, ENSG00000239828, ARHGAP11B-DT,
ATP5ME, ERAP1, SUPT20H, TANC1, POLR3B, BCL7B, MTX1, C1orf74, ZNF740, FAM43A, LGALS1, SLC33A2, MCM3, PFAS, DIAPH3, APOL3, MARVELD3, MIPEP, SMIM10L2B, ACKR2, TSEN15, MUL1, RPS14, TTC19, MANEAL,
DYNC2I1, APOF, ZNF443, ENSG00000203761, SBDSP1, MRPS33, ATXN7L1, ANXA9, SSR3, SNX3, PPM1N, CCL3-AS1, PDCD5, CKAP5, ENSG00000283208, ENSG00000264545, ZBTB37, MRPL16, AC011481.1, NOL8, ZNF2, PRR5, CBX1, IPO13, FAM186A,
RPL35, PRMT5, BANP, CARM1, CENPS, ZNF431, GSTA4, ENSG00000272438, ATAD1, SEMA4G, PIK3C3, GUF1, BAG6, THOC3, CUEDC1, CCDC157, FGD6, RGS5, ZNF770, IRX3, LYSMD4, TM9SF3, TCIM, LBR, STYXL1,
STX7, ENSG00000260608, ENSG00000280151, ELOC, INTS9, ABCA4, YPEL3-DT, CSNK1D, IFT22, MIB1, MATK, DSC2, CYP7A1, YIPF4, UBL5, RIC8B, SOCS7, MRPL50, ZMAT3, NDUFAF5, SCN2A, AC007881.3, AKAP1-DT, HSPA13, CEP76,
BX323046.1, MED15P9, ANKRD55-AS1, HYAL4, SPATS2L, FLRT3, SFRP4, TOB2, AGA, SNHG10, HACD1, KCTD9, ENTPD7, CEBPD, AACS, MTCO3P12, SF3B6, ZC3H7B, SCYL1, LAMC1, GPR19, MORF4L2, SDHA, ATP8B1-AS1, FOXA1,
SNF8, AC008440.3, LINC02611, SREK1IP1, RTN4RL1, AKR1C4, NAPG, RIMKLA, ZNF512, AC007780.1, AL033528.2, ENSG00000169093, DAZAP1, CABIN1, ZNF24, MED15, R3HDM1, ATF6B, TYW3, ENSG00000257800, LINC03100, COG8, ZNF267, ROM1, MEF2A,
OGG1, ZNF461, SEC23IP, PARD6A, BRMS1, TRUB2, HTRA2, ATP11B, PPP1R3C, PHYKPL, RHOQ, ENSG00000221990, GDPD5, RNFT2, CNPPD1, MIR6853, ESRP2, MAP3K7, PRDX3, DUSP22, ENSG00000251516, AC009961.1, DCBLD2, ASB1, ARMC2,
CD163L1, AC026401.2, FBXO42, DNAJC16, ENSG00000141979, AC013546.1, PROSER2, PLEKHG6, CD164, STARD5, TJP2, TMEM147-AS1, EXOC7, LRRC51, FST, TRIP13, HM13-IT1, STXBP3, DIAPH1, SKIC2, NUP214, ENSG00000272195, RBM12B-DT, EML2, PACRG,
CPEB3, DAGLA, MAP1LC3B, AC104695.4, PNMT, NTHL1, PRTG, LOC100996660, LACTB2, IMPA2, TTLL4, KDM4B, CCDC92B, H2AC13, LINC02541, GOLGA4, PI4KA, GTF2IP12, SNORD59A, THAP9-AS1, TRIR, CNOT7, GLUD1P2, ZNF140, FABP1,
PCYT1A, SLC71A3P, NDUFA13, HSD17B2, ZNF565, ZNF574, SKI, CZIB-DT, TPD52L2, AKAP9, TRNAU1AP, SH2B2, PIM3, ENSG00000251131, IFT140, SH2B1, PPA2, ENSG00000249240, ZMAT1, PTK7, SCAF11, TMEM216, TLK1, KLF11, SIX4,
RPUSD4, ENSG00000253535, EED, RAB21, RRP9, RNASEH1-DT, WIPI2, NUP50, TDRD3, ENSG00000279806, ENSG00000266955, CLDND1, MIGA2, ZNF8-DT, RNU6-316P, MCMBP, PAK5, CHCHD10, HSPBP1, EXOSC9, DDX19B, AC099343.2, C1orf220, VMA22, ENSG00000245468,
RPL12, OAZ1, PPP1R35-AS1, ENSG00000139323, AC010487.3, CAMSAP2, RAMP1, ITGB5, ATG12, MICOS13, GINS1, MCM2, ZNF350, FUBP1, CLN8, EIF4A2, ENOSF1, OGFR-AS1, CKLF, SRSF6, MLST8, ASGR2, USP7, IDH1, LSM4,
CENPX, ENSG00000267477, NAP1L1, NEURL3, TXNRD2, GOLIM4, PDLIM5, ENSG00000271855, CGRRF1, MAPK6, MPI, TFB2M, SMC6, ENSG00000261485, MT1E, IPO11, DNAAF4, RNF170, LINC01149, CCZ1, MIR4309, XYLB, SLC26A11, RNVU1-6, CHMP6,
TTC23L, SNAPC3, LRRC40, TBCCD1, RLF, LINC00957, AC010654.1, EIF2B3, MVB12A, SRGAP1, ERVK3-1, TRIM74, EOLA1, IGFBP3, KBTBD2, ANAPC4, VWA7, CPB2, MC5R, AC121761.2, SMPD4BP, RHOB, AC104187.1, ENSG00000271443, LNCATV,
SNX17, USP35, GPS2, RNVU1-24, COPS8, LOC101929488, ANO8, METTL9, MOSPD2, MUC1, ARL3, TLE3, ENSG00000261717, TRIM26, TICAM1, ENSG00000254027, GFI1, ABRAXAS2, POLI, AL138831.1, BRD9, WARS1, ENSG00000279268, PIGK, ALG14,
SLX9, INSIG2, LSM1, TBL2, ATP6V1G2, AC022706.1, KPNB1-DT, NAAA, CLU, IPO5, ENSG00000259687, RBMX, ACTMAP, DESI2, TXNDC9, PCID2, LINC01275, AL353622.2, CFAP97P1, CHCHD1, NSMCE3, EAF2, BORCS8, FTO, EIF2B1,
USP16, DROSHA, MKLN1, PGGT1B, USP9X, CASP4, ENKD1, ENSG00000275674, MAD2L2, CENPU, ADAT3, ENSG00000283299, INTS6-AS1, PRKAB1, GGA2, SACK1H, ELL2, DNAJB11, PPM1G, DXO, PRMT2IP, U2AF2, ANKMY2, CERS6, CLPX,
RBM41, TAF5, ENSG00000261071, SKP2, EP400P1, AFG3L2, PPTC7, CCNJ, SP3, PHLDB2, PROSER2-AS1, UNC93B1, GNAI3, RNF141, ANKRD13A, TYSND1, PIGL, AC020659.2, CIT, SNX13, RN7SL3, ENSG00000237166, RANBP1, DLX4, FSIP1,
ENSG00000280426, TEN1-CDK3, SCAMP5, LINC02366, MYC, DFFA, PRDX2, ACAT1, ITPRID2, ENSG00000253819, DPH6-DT, KCNC1, RPSA, GIHCG, ZFAND1, ENSG00000248275, ANKS1A, NUDT18, LINC03064, UBE4A, LINC00910, MVD, GSK3B-DT, TLX2, LRP2BP,
THRAP3, DUS2, PTRH2, PLSCR3, SUN2, LCMT2, AC009093.4, TMEM38B, CDKAL1, EEFSEC, CZIB, NSMCE1, TIA1, UGT2B11-AS1, CNTNAP1, ENSG00000251151, FN1, AL513211.1, TLL2, MKNK1, RNU1-38P, LMTK2, LINC01864, RASSF5, C9orf163,
MFSD12, ANKLE2, INO80E, CIAO3, MSX1, DDB1, CUL1, PRKRA, KLF13, ENSG00000264527, MTA3, CPSF2, ENSG00000224579, TUT1, FAABTP, LYAR, RER1, FAM228B, WNK1, PRPF31, GPR158, COPB2-DT, KDM8, LINC00886, SLC9A4,
C17orf75, LOC105373974, CEP290, PHAF1, SULF2, KIF25, TRNP1, PHF12, FAM135B, PDK4, STIM2-AS1, MIR3180-5, OXSM, AL157400.3, CHD4, LLPH, PDCD10, DYNLL1, ATP6V1B1-AS1, TP53I3, ENSG00000229922, PRRT1B, DDX47, IFFO1, SLC25A13,
TOR1AIP2, PXT1, DNAJC27, NFIC, NR2F6, LITATS1, FOXRED1, SMTN, MRPS6, NANOS1, ENSG00000272273, LINC02458, CDK8, LRRC59, NOL9, NT5M, ZNF232, ENSG00000213228, HGS, UTP18, ANKRD42, ZKSCAN5, DCTN6-DT, RNU4ATAC, ACO2,
REXO5, AC002511.1, NAGS, CTSD, ACVR2B, KMT2B, AF111167.1, COQ10A, ENSG00000142539, RNU1-1, TTR, SNHG17, ENSG00000261427, ZNF599, RNF126, MED27, FAM47E-STBD1, SVBP, HEXD, RBM12, CEP43, DENND5A, POLD1, SPCS1, PDGFRB,
RXRB, ENSG00000196826, VTI1A, ITGB1, SMIM30, EXOC3, AL353708.1, SNORD101, LRRC8D, ASPM, RNU5F-1, XTBD1, KIF20B, SDCCAG8, TBC1D17, ZNF763, BZW2, ZNF800, KPNA3, SMNDC1, ARIH2OS, ZNF571, ZFHX3, ZNF473, PHF19,
FTH1, USP42, MAGED1, FRG1, FKBP2, MAPK3, MYO18A, DOCK8, AL353747.2, AC002310.4, NOS3, POLD3, SYNRG, NUCLEOLIN, CD63-AS1, PAN3, LINC02139, CYTH2, SCRIB, APIP, OPA3, AC242426.3, AP2B1, MAPK8, ENSG00000260702,
LMBRD2, ENSG00000252139, RPL23AP42, ENSG00000231170, INHBE, ZNF28, ENSG00000279259, AL356753.1, DNPEP, AZI2, RPL23AP79, INO80, RPL13P5, FRMD3, RBM38, TMEM87B, UBAP2, CCDC88A, ACTN2, AC063962.1, RNU2-63P, LPCAT4, ZSCAN25, AC108751.4, PUS1,
MKRN1, RTN4, NDUFV1-DT, HNRNPU, LTBP3, CREB3L3, HSPB9, LINC02537, OSMR, EZH1, DNM2, N4BP2L1, ANKRD62, RNASEK-C17orf49, FBXO24, CDK4, BCL7C, IER2, SEC24D, JADE1, ERI3, TM7SF2, ACOT6, DIO1, LDLRAD4,
BCAR3, SETMAR, AL161937.1, AL442128.2, ENSG00000254692, COQ5, PIAS1, ROMO1, RHOT2, MORC3, HHEX, ENSG00000265758, ZNF205, ZFP41, ENSG00000261439, ENSG00000230658, MIR3912, PAK2, CYP4A11, ENSG00000246250, ZNF549, IFTAP, MOB1B, AGO1, ENSG00000281311,
GLUL, MAML2, DYNC1I1, S100P, GANAB, DOLK, DNAJC12, AL138831.2, MTMR11, CDK5RAP3, ISLR2, AL160408.2, HIVEP3, MIR640, POU6F2, DDIAS, PEX6, ENSG00000262294, EIF2D, MIX23, L3MBTL2, LMBR1, FZD6, CMTM3, SLC12A1,
RABL2B, NFIA, SULT6B1, MFSD11, USB1, GNA11, AC008735.2, TRIM37, ARHGEF2-AS1, H1-2, HSD11B2, PREX1, VAMP4, INTS11, IMMP1L, CCDC82, ERCC1, HS2ST1, CCND1, IQCH-AS1, CACNB1, EIF1B, ZNF155, C15orf61, PHB1,
LIN28B, MAGI1, PGBD1, PPP6R1, ARSL, SCAPER, RAB2B, SMARCD1, GGH, ZRANB3, GPRC5B, PEPD, ENSG00000239899, AGPS-DT, GLS2, FBXL14, ITGA2-AS1, C12orf57, NEU3, NCOR1, KLRG1, POLG-DT, AC114401.1, RNPEP, PRO1804,
MTTP, ENSG00000280303, SNAP47, GAMT, PTPRK, FOXO4, ZDHHC18, ELAC2, RPS9, SSNA1, SLC2A4RG, ERLN, AC015802.4, ENSG00000251445, KIAA0825, CDC27, KRT8, SEC11C, AC009163.6, MED13L, C1RL, ITPR1-DT, SLC30A5, LINC02481, UBA5,
DOP1A, MIR4258, SULT1C2, ZNF230-DT, NDUFS6, TMEM198B, NELFA, PEF1, CCDC38, MCCC1, UQCC1, ITGB4, BCAP31, LRRC37B, MRPL14, SP7, DNAJB12, DIDO1, ELP6, YEATS4, FAM21EP, LRIF1, MSANTD3, DEMA1, ENSG00000267261,
ESYT1, HLA-DMA, CEP97, CIAO1, TECPR2, ARHGAP21, MAN2A2, NUDT19, MAST4, CNEP1R1, CHMP4A, THUMPD1, VPS18, LOC101927572, PDRG1, ADGRF3, FAM219A, ATP6V1C1, SNORD1C, CCDC66, SLC39A1, PUM2, GABPA, INO80B, B3GNT2,
USP32, RAB5IF, REPIN1, IFT70B, RAB5A, USP39, PPP3CB, DYNLL2, CHDH, ZNF862, SCO2, POLB, PXN, AL356652.1, PBRM1, WASF2, SLC12A2-DT, NCK1-DT, NUDCD1, GRSF1, NEK8, SNORA57, FUT6, ZNF33A, GSTM4,
VRK1, BTBD2, MRPL46, IL34, CCDC12, LZIC, NFE2L1, TPI1P2, DDB2, HHATL-AS1, MAPK6-DT, PARN, TAF4, SH3PXD2A, ENSG00000268107, SLC25A10, ZNF184, KRTAP5-7, FBXO46, OTUD7B, METAP2, JSRP1, FABP3, ZBTB35, STOML1,
KIAA1958, RGP1, ENSG00000254979, ENSG00000279591, OTOP2, AGT, CST9, NMRK1, METTL21A, CPNE8, RAB3D, STRN, RBM19, EMG1, PSMA6, FGFR1, SRPRA, ENSG00000249898, ZC3H8, TFRC, SEMA4C, TICRR, MTCL2, SMIM14, WRAP53,
SMAD4, ZNF833P, TAB1, XRN1, ID2, CYLD, KLHL42, IDH1-AS1, ARPC2, CYP1B1-AS1, LRRD1, ZNG1E, TKT, ENSG00000254842, HOMER1, FAM20A, ANKRD24, CDC25A, RNF24, AP001107.5, ENSG00000213946, AC126696.1, STOX1, CEP135, ACAD8,
BFAR, MOCS1, ABTB2, ENSG00000280028, NOC3L, ZNRD2, TATDN3, DLG1, MIR6745, ACTR1A, MCM8-AS1, MAP3K12, DMGDH, TSLIG1, TP53I13, SPATA6L, ENSG00000283635, MTURN, ATXN7L3B, LINC01909, C5AR1, YIPF3, SEMA3B, ENSG00000265008, MPC1,
TTC23L-AS1, TENT4B, ENSG00000275871, CABLES1, Z82244.2, CDK3, MCF2L, DDX39B, LIN28B-AS1, ENSG00000226803, RUNDC3A, CHD3, LYPD3, PRR14L, POLA2, GIN1, MMADHC, GANC, IFI30, KIF1C, C1orf105, LOC124903031, TMEM69, FYTTD1, AC132217.1,
RDM1P5, PIK3R5, KDM6A, TMEM120B, BABAM1, TIMM29, RNF38, PTPN23-DT, RNU6-2, BCL6, UPP2, ENSG00000233058, APOL2, PXMP2, ABLIM3, MIR3180-4, RAB11FIP3, FMO5, PUS7, ZNF674, AC026691.1, ENSG00000259900, HDAC4, MAPKAPK5, TOMM6,
MKS1, AAAS, RN7SL2, TMEM263, AL645608.1, WDR1, SCG2, CXXC5, YLPM1, CC2D1B, JMJD1C, NAA50, KBTBD6, SUV39H2, IGF2BP2, DPF1, LINC00853, AC005786.2, TTC21A, OXNAD1, NUDCD2, AL355472.2, DST, RFT1, ILF3,
ST3GAL6, ENSG00000281010, CNNM3, AC124861.1, ENSG00000198211, ENSG00000260342, RRAD, BICRA-AS2, AC020931.1, SCARB1, CCDC192, LEAP2, M6PR, AC005779.2, ENSG00000259301, ARL8B, ANKRD2, PANK2, RPS4XP16, PRANCR, RNF185, PTAR1, PSMD7, HAX1, SDK1,
KDM7A-DT, RO60, AL136309.4, ENSG00000233396, CASKIN2, TPI1, METTL16, AGAP1, SEC24B-AS1, TOB1-AS1, ENSG00000215790, ELAPOR1, F13B, ZCCHC4, ZNF616, ABCA2, LHFPL5, ENSG00000261514, AC034102.3, HS3ST5, TDRP, USP4, ENSG00000232406, MAGOHB, MRPL17

Factor: MIER3 (MIER family member 3)
